GO0045627 positive regulation of t helper 1 cell differentiation
Mus musculus, miEAA, miRWalk GO mature

microRNAs (2):
- mmu-miR-223-3p
- mmu-miR-9-5p
